# negative regulation of cell cycle G2/M phase transition

Organism: Rattus norvegicus
Source: Gene Ontology annotations
Aspect: biological process
Evidence codes: IEA electronic annotation; ISO sequence orthology; ISS sequence or structural similarity

Any signaling pathway that decreases or inhibits the activity of a cell cycle cyclin-dependent protein kinase to modulate the switch from G2 phase to M phase of the cell cycle.

Genes annotated directly (2):
- Atf5 (activating transcription factor 5): involved in, ISS; ISO
- Macroh2a1 (macroH2A.1 histone): involved in, IEA; ISO

Further genes annotated to more specific terms (72):
Abraxas1, Atm, Atr, Aurkb, Babam1, Babam2, Blm, Brca1, Brcc3, Brcc3dc, Brsk1, Brsk2, C1h10orf90, Ccng1, Cdc14b, Cdk1, Cdk5rap3, Cdkn1a, Chek1, Chfr, Chmp4c, Clspn, Creb3l1, Donson, Dtl,
Etaa1, Fhl1, Foxn3, Foxo4, Fzr1, Gpr132, Gtpbp4, Hexim2, Hus1, Ier3, Inip, Ints3, LOC134486336, Mbd4, Mbtps1, Mbtps2, Miip, Mir195, Mir19b1, Mir19b2, Mre11, Mrnip, Nabp1, Nabp2, Nae1,
Nbn, Nop53, Pabir1, Pdik1l, Pinx1, Pkmyt1, Plk1, Rad17, Rad21, Rint1, Stk35, Syf2, Taok1, Taok2, Taok3, Ticrr, Trim39, Uimc1, Vps4a, Wee1, Zfp830, Zfyve19

Identifier: GO:1902750
Synonyms: down regulation of cell cycle G2/M phase transition; down-regulation of cell cycle G2/M phase transition; downregulation of cell cycle G2/M phase transition
Parent terms: is a negative regulation of cell cycle phase transition; is a regulation of cell cycle G2/M phase transition
Regulates: negatively regulates cell cycle G2/M phase transition
Child terms with annotated genes: negative regulation of G2/M transition of mitotic cell cycle (72); negative regulation of G2/MI transition of meiotic cell cycle (3)
